Organism: Homo sapiens
Source: Human Phenotype Ontology gene annotations

Genes with this phenotype in their diseases (2):
- BCOR (BCL6 corepressor): microphthalmia, syndromic 1 (OMIM:309800)
- NAA10 (N-alpha-acetyltransferase 10, NatA catalytic subunit): microphthalmia, syndromic 1 (OMIM:309800)

Phenotype: Ciliary body coloboma
A coloboma of the ciliary body.
Identifier: HP:0020006
Parent terms: is a Coloboma
